PD134174
Homo sapiens, Probes & Drugs

Targets (5):
- HDAC1 (histone deacetylase 1): cellular pActivity 5.14
- HDAC2 (histone deacetylase 2): cellular pActivity 4.33
- HDAC3 (histone deacetylase 3): cellular pActivity 4.42
- HDAC8 (histone deacetylase 8): biochemical pActivity 7.26
- NCOR2 (nuclear receptor corepressor 2): cellular pActivity 4.42
